# GC-box binding

Organism: Arabidopsis thaliana
Source: Gene Ontology annotations
Aspect: molecular function
Evidence codes: IDA direct assay

Binding to a GC-box, a DNA motif with the consensus sequence GGGCGG that is located upstream of the start point of eukaryotic transcription units. The GC-box may occur in multiple copies or in either orientation relative to the transcription start site.

Genes annotated directly (1):
- BHLH92 (basic helix-loop-helix (bHLH) DNA-binding superfamily protein): enables, IDA PMID:40356194

Identifier: GO:0140728
Synonyms: GC box binding
Parent terms: is a RNA polymerase II cis-regulatory region sequence-specific DNA binding
